ZNF771 (zinc finger protein 771)
Homo sapiens, ChEA3 tissue library, endocrine glands

Content: genes co-expressed with the factor in samples of this tissue

Co-expressed genes (300):
RP11-84H6.1, PIPSL, RPL35AP21, RP11-1029M24.1, ATP6V1C2, AC006445.7, PRCD, AC006445.6, CA5BP1, RPL5P1, TGM5, SNRNP25, FTLP10, POLR2F, RP11-112N23.1, SLC52A3, WT1, RP11-715J22.1, HSPE1P9, RP9, MTCYBP16, NDUFB10P1, COX4I1P1, SDHB, AZU1,
RPL9P2, RP11-201K10.3, RPL21P71, TIMM8B, PSTK, RPL23AP91, RPL21P75, MTCYBP19, RPL5P27, CTD-2063L20.1, CTC-278L1.1, UBBP2, LGALS4, VWC2, RPS2P48, RPL9P32, ATP5MG, RP11-416L21.1, PET100, RP11-289K10.1, GRIK1, EEF1A1P33, TOMM6, RP13-15M17.1, TOMM34,
DYNLT1, RP11-463O9.1, UQCC5, VENTX, NDUFB3, RP11-1035H13.3, AC079922.2, RPL5P11, GAPDHP66, RP11-16F15.2, RPL23AP96, HNRNPA1P30, RP11-764I5.1, AOX2P, RPL5P34, RPL7P58, RPL7P19, NDUFB11, CTC-340A15.1, H3P44, HSPD1P9, RPS2P44, SLC35G5, CMC1, RP5-867C24.1,
AARD, SNRPFP1, TXNDC17, ATP5PF, CTB-47B8.5, RP9P, RPL7P13, EIF2S2P3, AC104306.1, UQCR11, RP13-130D24.1, RPL7P52, RP11-468E2.2, RP11-302I18.1, HNRNPA1P50, SNTG1, RP3-412A9.15, RP11-397E7.1, SSBP1, CHCHD1, MTCO1P24, NIT1, HHLA2, NDUFB1, IFT20,
AP000354.2, HSP90B2P, RP11-481K9.4, DPPA5, RP11-48B14.1, RPL36AL, KLF2P2, RP11-492M23.2, CD300LD, EEF1GP5, LY6G5B, ZG16, RPL23AP3, UBL5, RP11-157F20.1, MTND4LP5, LRRC37A7P, CNBD2, RP5-988G15.1, RP11-365F18.1, CTAGE1, SLC25A21, DUX4L28, PSMB11, METTL5,
RPL23AP75, CTD-2666L21.3, RP11-392P7.1, TCEANC, DPAGT1, MTCYBP7, RPS19P3, RP11-144C15.2, HNRNPCP3, SLC17A7, CELA3B, RP11-77O7.1, ATP5ME, RPL12P33, LSM3, SLIRP, AC004692.5, GPX7, AP000568.2, PSMD4, RPL7P15, PSMA3, NAP1L1P3, RP4-778K6.1, LAMTOR4,
DYNLT2B, RPL21P50, HSPA8P9, JMJD7, POLE4, RPS7P4, RPL7P59, RPL7AP33, MEIOC, AFG1L, RPL21P132, RP11-62H7.3, RPS13P2, CTB-147C22.3, RP11-159F24.2, RP11-599J14.2, RP11-90H3.2, RPL9P5, CYP4F3, SLC28A2, RP11-252I14.1, RP11-377D9.1, RP11-345J13.1, RP11-113A11.1, AMHR2,
RPS2P7, RP3-486D24.1, RP11-355O1.7, RP13-824C8.2, RAC1P2, AC073072.7, CYP2D7, PRDM13, RP11-397G5.2, EIF3LP1, CCDC59, RPL23P4, RP5-1065J22.2, RPL21P120, OR7A5, DUX4L29, CTD-2060C23.1, FAM197Y6, MRPL42P4, RP11-112N19.1, AC098828.3, RP11-24C14.1, AC009413.2, CTAGE16P, C1QBPP1,
DYNLL1, FAM133DP, RPS16P8, DYNLL1P3, RP3-378P9.2, RP11-402G3.4, TERB2, OR5B1P, MUC12, PPT2, RPS20P32, RP11-77K12.7, CYCSP11, PSMD12P1, TRIM51HP, CTD-3066C23.1, RPS2P24, LSM3P4, RP11-51L5.3, PHKG1, EIF1B, RP4-641G12.4, RWDD4P1, RPL7AP23, HNRNPA1P32,
AC093142.2, RPS7P6, GLI2, AC006483.5, HMGN1P11, BTF3P10, RP11-244J10.1, RP11-156F23.2, AL023875.1, RP11-2J18.1, GDPD1, RP11-33E24.3, HNRNPA1L3, RP4-580O19.2, RPS15AP9, RP11-260N14.1, THUMPD3P1, TUBAP4, TPI1P4, RP11-185N2.1, RP3-340B19.2, MTCO1P1, RPSAP1, RPL22P19, RPL26P19,
EIF4A1P1, RP11-690G19.4, RP11-485M7.1, CTD-3193K9.1, CCT6P4, MRPS21P1, RP11-237P21.1, ZP3, SERBP1P1, RP11-562I5.2, TGIF1P1, CHCHD2, RP11-487I5.4, RP11-30K9.7, RP11-301G21.1, RP11-719K4.3, HMGN1P10, NDUFB5, HNRNPA1P37, WBP11P1, RP11-579O24.1, RP11-259P15.1, NPM1P50, GNG13, ATP5PBP6,
MRPL33, HNRNPA1P11, NAA35, SNRPC, RPL21P11, RAMAC, RP11-120B7.1, AC068657.2, RP11-438N5.2, SAMD7, CTC-273B12.7, PHB1P21, SPINK13, ZNF511-PRAP1, RP11-45P22.2, RP1-303A1.1, CTD-2651B20.2, RPS27L, PRICKLE4, RP11-365O16.5, CTD-2312P21.1, RPL24P7, HNRNPA1P36, SNU13, RP11-43D4.2
